angiotensin type II receptor activity
Canis lupus familiaris, Gene Ontology annotations

An angiotensin receptor activity that acts via Gi protein coupling and cGMP (NO) generation, and may also act via additional signaling mechanisms.

Identifier: GO:0004945
Parent terms: is a angiotensin receptor activity
Aspect: molecular function
Evidence codes: IBA biological aspect of ancestor; IEA electronic annotation

Genes annotated directly (2):
- AGTR1 (angiotensin II receptor type 1): enables, IEA
- AGTR2 (angiotensin II receptor type 2): enables, IEA; IBA
